Regulon: AT1G77200 binding targets (part 2 of 3)
Species: Arabidopsis thaliana
Database: Plant Cistrome DAP-seq (O'Malley et al. 2016)
Family: AP2EREBP
Product: Integrase-type DNA-binding superfamily protein
GEO sample: GSM1925024
Assay: DAP-seq on PCR-amplified, unmethylated leaf genomic DNA
Peaks: 21450
Target rule: peak summit from 1,000 bp upstream to 200 bp downstream of the gene start

Genes with a peak near their start, continued:
AT3G04890, AT3G04920, AT3G04970, AT3G05130, AT3G05170, AT3G05300, AT3G05390, AT3G05400, AT3G05510, AT3G05540, AT3G05545, AT3G05550, AT3G05570, AT3G05620, AT3G05625, AT3G05670, AT3G05810, AT3G05905, AT3G05937, AT3G05940, AT3G05980, AT3G05990, AT3G06035, AT3G06040, AT3G06070,
AT3G06142, AT3G06145, AT3G06150, AT3G06160, AT3G06170, AT3G06270, AT3G06310, AT3G06320, AT3G06330, AT3G06390, AT3G06470, AT3G06545, AT3G06570, AT3G06590, AT3G06630, AT3G06640, AT3G06690, AT3G06710, AT3G06770, AT3G06778, AT3G06780, AT3G06870, AT3G06895, AT3G06990, AT3G07000,
AT3G07010, AT3G07025, AT3G07090, AT3G07115, AT3G07150, AT3G07185, AT3G07200, AT3G07250, AT3G07290, AT3G07300, AT3G07340, AT3G07350, AT3G07440, AT3G07450, AT3G07460, AT3G07470, AT3G07480, AT3G07522, AT3G07750, AT3G07790, AT3G07830, AT3G07850, AT3G07860, AT3G07870, AT3G07890,
AT3G07900, AT3G07910, AT3G07940, AT3G08030, AT3G08636, AT3G08640, AT3G08670, AT3G08750, AT3G08810, AT3G08890, AT3G08910, AT3G08920, AT3G08990, AT3G09030, AT3G09120, AT3G09190, AT3G09280, AT3G09310, AT3G09340, AT3G09405, AT3G09410, AT3G09430, AT3G09440, AT3G09480, AT3G09505,
AT3G09540, AT3G09550, AT3G09585, AT3G09620, AT3G09630, AT3G09750, AT3G09860, AT3G09870, AT3G09980, AT3G10350, AT3G10439, AT3G10440, AT3G10526, AT3G10680, AT3G10760, AT3G10810, AT3G10930, AT3G10986, AT3G11160, AT3G11180, AT3G11280, AT3G11285, AT3G11402, AT3G11405, AT3G11500,
AT3G11505, AT3G11530, AT3G11591, AT3G11773, AT3G11825, AT3G11890, AT3G11930, AT3G12030, AT3G12040, AT3G12260, AT3G12290, AT3G12345, AT3G12350, AT3G12420, AT3G12440, AT3G12470, AT3G12502, AT3G12710, AT3G12870, AT3G12950, AT3G13020, AT3G13140, AT3G13175, AT3G13226, AT3G13227,
AT3G13228, AT3G13240, AT3G13310, AT3G13335, AT3G13350, AT3G13500, AT3G13580, AT3G13594, AT3G13680, AT3G13686, AT3G13700, AT3G13740, AT3G13780, AT3G13800, AT3G13840, AT3G13845, AT3G13882, AT3G13910, AT3G13930, AT3G14140, AT3G14160, AT3G14172, AT3G14200, AT3G14220, AT3G14250,
AT3G14260, AT3G14320, AT3G14390, AT3G14430, AT3G14431, AT3G14560, AT3G14595, AT3G14820, AT3G14870, AT3G14890, AT3G15055, AT3G15160, AT3G15180, AT3G15200, AT3G15240, AT3G15250, AT3G15251, AT3G15260, AT3G15280, AT3G15290, AT3G15359, AT3G15395, AT3G15480, AT3G15520, AT3G15548,
AT3G15570, AT3G15585, AT3G15590, AT3G15630, AT3G15670, AT3G15710, AT3G15760, AT3G15780, AT3G15830, AT3G15940, AT3G16010, AT3G16200, AT3G16330, AT3G16350, AT3G16530, AT3G16552, AT3G16580, AT3G16590, AT3G16680, AT3G16700, AT3G16710, AT3G16780, AT3G16800, AT3G16840, AT3G16850,
AT3G17080, AT3G17120, AT3G17130, AT3G17140, AT3G17150, AT3G17340, AT3G17400, AT3G17430, AT3G17460, AT3G17640, AT3G17675, AT3G17710, AT3G17712, AT3G17720, AT3G17770, AT3G17780, AT3G17920, AT3G17998, AT3G18150, AT3G18170, AT3G18190, AT3G18210, AT3G18215, AT3G18230, AT3G18250,
AT3G18260, AT3G18282, AT3G18310, AT3G18360, AT3G18362, AT3G18410, AT3G18535, AT3G18620, AT3G18670, AT3G18680, AT3G18870, AT3G18880, AT3G19200, AT3G19274, AT3G19340, AT3G19370, AT3G19470, AT3G19480, AT3G19500, AT3G19520, AT3G19540, AT3G19560, AT3G19630, AT3G19680, AT3G19780,
AT3G19880, AT3G19910, AT3G19920, AT3G19970, AT3G19990, AT3G20360, AT3G20390, AT3G20460, AT3G20555, AT3G20710, AT3G20720, AT3G20850, AT3G21215, AT3G21290, AT3G21371, AT3G21380, AT3G21460, AT3G21465, AT3G21475, AT3G21480, AT3G21620, AT3G21660, AT3G21710, AT3G21781, AT3G21790,
AT3G21900, AT3G21945, AT3G21950, AT3G22057, AT3G22070, AT3G22072, AT3G22100, AT3G22180, AT3G22260, AT3G22415, AT3G22421, AT3G22510, AT3G22600, AT3G22620, AT3G22670, AT3G22850, AT3G22961, AT3G22980, AT3G23090, AT3G23160, AT3G23171, AT3G23300, AT3G23420, AT3G23450, AT3G23460,
AT3G23570, AT3G23660, AT3G23750, AT3G23760, AT3G23770, AT3G23940, AT3G24060, AT3G24068, AT3G24080, AT3G24150, AT3G24190, AT3G24200, AT3G24480, AT3G24490, AT3G24510, AT3G24516, AT3G24517, AT3G24518, AT3G24530, AT3G24542, AT3G24640, AT3G24710, AT3G24780, AT3G24840, AT3G24850,
AT3G25030, AT3G25060, AT3G25150, AT3G25210, AT3G25400, AT3G25573, AT3G25580, AT3G25640, AT3G25716, AT3G25805, AT3G25840, AT3G25855, AT3G25870, AT3G25880, AT3G25990, AT3G26080, AT3G26110, AT3G26115, AT3G26130, AT3G26235, AT3G26460, AT3G26470, AT3G26490, AT3G26510, AT3G26540,
AT3G26580, AT3G26590, AT3G26610, AT3G26700, AT3G26747, AT3G26782, AT3G26930, AT3G26935, AT3G26950, AT3G27025, AT3G27027, AT3G27110, AT3G27120, AT3G27180, AT3G27220, AT3G27230, AT3G27250, AT3G27416, AT3G27420, AT3G27520, AT3G27600, AT3G27610, AT3G27630, AT3G27640, AT3G27680,
AT3G27865, AT3G27870, AT3G28155, AT3G28216, AT3G28223, AT3G28230, AT3G28321, AT3G28330, AT3G28450, AT3G28480, AT3G28700, AT3G28720, AT3G28780, AT3G28870, AT3G28900, AT3G28980, AT3G29075, AT3G29130, AT3G29240, AT3G29300, AT3G29310, AT3G29330, AT3G29630, AT3G29797, AT3G29800,
AT3G30200, AT3G30247, AT3G30370, AT3G30456, AT3G30460, AT3G30778, AT3G30841, AT3G31051, AT3G31350, AT3G31430, AT3G32036, AT3G32047, AT3G32160, AT3G32180, AT3G32200, AT3G32896, AT3G32905, AT3G32940, AT3G41761, AT3G41762, AT3G41768, AT3G41979, AT3G42148, AT3G42150, AT3G42180,
AT3G42550, AT3G42660, AT3G42728, AT3G43150, AT3G43220, AT3G43230, AT3G43250, AT3G43280, AT3G43290, AT3G43291, AT3G43340, AT3G43432, AT3G43480, AT3G43490, AT3G43580, AT3G43610, AT3G43623, AT3G43740, AT3G43840, AT3G44140, AT3G44150, AT3G44190, AT3G44280, AT3G44428, AT3G44430,
AT3G44610, AT3G44798, AT3G44800, AT3G44840, AT3G44850, AT3G44950, AT3G44970, AT3G45040, AT3G45050, AT3G45220, AT3G45245, AT3G45310, AT3G45420, AT3G45443, AT3G45580, AT3G45630, AT3G45680, AT3G45690, AT3G45740, AT3G45760, AT3G45770, AT3G45880, AT3G45900, AT3G45965, AT3G46050,
AT3G46070, AT3G46540, AT3G46570, AT3G46585, AT3G46630, AT3G46720, AT3G46730, AT3G46750, AT3G46870, AT3G46990, AT3G47200, AT3G47341, AT3G47540, AT3G47580, AT3G47680, AT3G47800, AT3G47830, AT3G47836, AT3G47840, AT3G47850, AT3G48120, AT3G48237, AT3G48240, AT3G48450, AT3G48460,
AT3G48550, AT3G48570, AT3G48600, AT3G48810, AT3G48940, AT3G49115, AT3G49140, AT3G49230, AT3G49310, AT3G49370, AT3G49400, AT3G49410, AT3G49510, AT3G49645, AT3G49725, AT3G49830, AT3G49925, AT3G49970, AT3G49990, AT3G50140, AT3G50160, AT3G50270, AT3G50337, AT3G50340, AT3G50380,
AT3G50420, AT3G50650, AT3G50651, AT3G50682, AT3G50685, AT3G50751, AT3G50790, AT3G50845, AT3G50850, AT3G50860, AT3G50910, AT3G50925, AT3G51090, AT3G51100, AT3G51110, AT3G51130, AT3G51180, AT3G51190, AT3G51220, AT3G51265, AT3G51270, AT3G51390, AT3G51500, AT3G51510, AT3G51660,
AT3G51690, AT3G51750, AT3G51915, AT3G51940, AT3G51980, AT3G51990, AT3G52030, AT3G52072, AT3G52105, AT3G52285, AT3G52390, AT3G52470, AT3G52480, AT3G52561, AT3G52610, AT3G52620, AT3G52680, AT3G52710, AT3G52765, AT3G52790, AT3G53040, AT3G53065, AT3G53140, AT3G53170, AT3G53294,
AT3G53360, AT3G53370, AT3G53400, AT3G53402, AT3G53550, AT3G53600, AT3G53640, AT3G53650, AT3G53668, AT3G53670, AT3G53820, AT3G53830, AT3G53890, AT3G53965, AT3G53970, AT3G53990, AT3G54070, AT3G54080, AT3G54085, AT3G54360, AT3G54363, AT3G54366, AT3G54400, AT3G54510, AT3G54625,
AT3G54630, AT3G54802, AT3G54804, AT3G54910, AT3G54940, AT3G55020, AT3G55140, AT3G55290, AT3G55350, AT3G55420, AT3G55430, AT3G55520, AT3G55540, AT3G55570, AT3G55573, AT3G55590, AT3G55760, AT3G55840, AT3G55920, AT3G55930, AT3G55940, AT3G56020, AT3G56120, AT3G56200, AT3G56260,
AT3G56270, AT3G56290, AT3G56300, AT3G56420, AT3G56470, AT3G56510, AT3G56590, AT3G56600, AT3G56670, AT3G56740, AT3G56790, AT3G56830, AT3G57060, AT3G57062, AT3G57210, AT3G57310, AT3G57340, AT3G57450, AT3G57470, AT3G57480, AT3G57540, AT3G57570, AT3G57580, AT3G57590, AT3G57700,
AT3G57780, AT3G57790, AT3G57810, AT3G57840, AT3G57880, AT3G57900, AT3G57910, AT3G57980, AT3G58000, AT3G58180, AT3G58210, AT3G58280, AT3G58360, AT3G58420, AT3G58630, AT3G58700, AT3G58795, AT3G58820, AT3G58930, AT3G59052, AT3G59068, AT3G59070, AT3G59340, AT3G59350, AT3G59470,
AT3G59540, AT3G59830, AT3G59850, AT3G59890, AT3G59980, AT3G60070, AT3G60080, AT3G60090, AT3G60180, AT3G60200, AT3G60245, AT3G60270, AT3G60290, AT3G60300, AT3G60320, AT3G60380, AT3G60410, AT3G60480, AT3G60490, AT3G60540, AT3G60647, AT3G60650, AT3G60710, AT3G60730, AT3G60750,
AT3G60760, AT3G60805, AT3G60810, AT3G60897, AT3G60961, AT3G60972, AT3G60980, AT3G61010, AT3G61080, AT3G61200, AT3G61260, AT3G61300, AT3G61310, AT3G61320, AT3G61420, AT3G61540, AT3G61560, AT3G61715, AT3G61720, AT3G61750, AT3G61755, AT3G61770, AT3G61790, AT3G61826, AT3G61827,
AT3G61829, AT3G61870, AT3G61920, AT3G62060, AT3G62200, AT3G62240, AT3G62260, AT3G62528, AT3G62530, AT3G62620, AT3G62710, AT3G62810, AT3G63270, AT3G63340, AT3G63360, AT3G63390, AT3G63400, AT3G63540, AT4G00005, AT4G00030, AT4G00085, AT4G00090, AT4G00130, AT4G00160, AT4G00165,
AT4G00200, AT4G00270, AT4G00342, AT4G00350, AT4G00467, AT4G00500, AT4G00520, AT4G00525, AT4G00560, AT4G00610, AT4G00670, AT4G00752, AT4G00870, AT4G00905, AT4G00980, AT4G00985, AT4G01000, AT4G01023, AT4G01040, AT4G01090, AT4G01130, AT4G01140, AT4G01200, AT4G01270, AT4G01328,
AT4G01330, AT4G01340, AT4G01400, AT4G01410, AT4G01575, AT4G01590, AT4G01593, AT4G01640, AT4G01700, AT4G01703, AT4G01730, AT4G01810, AT4G01870, AT4G01960, AT4G01985, AT4G02040, AT4G02090, AT4G02100, AT4G02160, AT4G02200, AT4G02310, AT4G02370, AT4G02420, AT4G02465, AT4G02540,
AT4G02555, AT4G02580, AT4G02650, AT4G02655, AT4G02725, AT4G02760, AT4G02820, AT4G02840, AT4G02940, AT4G03100, AT4G03120, AT4G03295, AT4G03298, AT4G03460, AT4G03480, AT4G03490, AT4G03610, AT4G03830, AT4G03950, AT4G04078, AT4G04221, AT4G04223, AT4G04340, AT4G04480, AT4G04580,
AT4G04680, AT4G04760, AT4G04790, AT4G04925, AT4G04990, AT4G05090, AT4G05095, AT4G05270, AT4G05340, AT4G05380, AT4G05400, AT4G06490, AT4G06534, AT4G06701, AT4G06744, AT4G07380, AT4G07524, AT4G07670, AT4G07950, AT4G07965, AT4G07990, AT4G08170, AT4G08260, AT4G08280, AT4G08330,
AT4G08455, AT4G08540, AT4G08555, AT4G08580, AT4G08691, AT4G08760, AT4G08780, AT4G08867, AT4G09060, AT4G09120, AT4G09150, AT4G09160, AT4G09340, AT4G09520, AT4G09530, AT4G09560, AT4G09580, AT4G09587, AT4G09640, AT4G09647, AT4G09649, AT4G09690, AT4G09830, AT4G10030, AT4G10112,
AT4G10130, AT4G10140, AT4G10190, AT4G10270, AT4G10290, AT4G10330, AT4G10390, AT4G10410, AT4G10520, AT4G10620, AT4G10730, AT4G10740, AT4G10750, AT4G10820, AT4G10940, AT4G10950, AT4G11040, AT4G11190, AT4G11230, AT4G11270, AT4G11410, AT4G11440, AT4G11745, AT4G11845, AT4G11870,
AT4G11876, AT4G11900, AT4G11911, AT4G12000, AT4G12050, AT4G12065, AT4G12240, AT4G12280, AT4G12290, AT4G12540, AT4G12600, AT4G12650, AT4G12680, AT4G12731, AT4G12735, AT4G12890, AT4G13070, AT4G13110, AT4G13130, AT4G13220, AT4G13270, AT4G13330, AT4G13400, AT4G13440, AT4G13550,
AT4G13580, AT4G13590, AT4G13615, AT4G13630, AT4G13720, AT4G13730, AT4G13820, AT4G13840, AT4G13860, AT4G13955, AT4G13990, AT4G14000, AT4G14090, AT4G14096, AT4G14100, AT4G14165, AT4G14260, AT4G14270, AT4G14280, AT4G14290, AT4G14300, AT4G14310, AT4G14315, AT4G14320, AT4G14330,
AT4G14342, AT4G14360, AT4G14380, AT4G14490, AT4G14500, AT4G14530, AT4G14620, AT4G14622, AT4G14695, AT4G14840, AT4G14900, AT4G15010, AT4G15020, AT4G15056, AT4G15060, AT4G15120, AT4G15242, AT4G15260, AT4G15450, AT4G15460, AT4G15475, AT4G15520, AT4G15680, AT4G15730, AT4G15750,
AT4G15765, AT4G15770, AT4G15820, AT4G15940, AT4G16040, AT4G16140, AT4G16190, AT4G16200, AT4G16215, AT4G16270, AT4G16380, AT4G16410, AT4G16450, AT4G16490, AT4G16500, AT4G16510, AT4G16563, AT4G16630, AT4G16745, AT4G16748, AT4G16970, AT4G16980, AT4G17100, AT4G17140, AT4G17180,
AT4G17260, AT4G17310, AT4G17350, AT4G17420, AT4G17430, AT4G17453, AT4G17540, AT4G17560, AT4G17590, AT4G17718, AT4G17760, AT4G17920, AT4G17930, AT4G18030, AT4G18280, AT4G18300, AT4G18422, AT4G18450, AT4G18490, AT4G18500, AT4G18520, AT4G18530, AT4G18670, AT4G18680, AT4G18725,
AT4G18950, AT4G18970, AT4G18975, AT4G19130, AT4G19140, AT4G19150, AT4G19180, AT4G19190, AT4G19191, AT4G19240, AT4G19380, AT4G19410, AT4G19420, AT4G19610, AT4G19670, AT4G19720, AT4G19890, AT4G19980, AT4G20030, AT4G20080, AT4G20190, AT4G20210, AT4G20220, AT4G20290, AT4G20420,
AT4G20690, AT4G20760, AT4G20830, AT4G20840, AT4G21140, AT4G21300, AT4G21520, AT4G21570, AT4G21580, AT4G21740, AT4G21890, AT4G21902, AT4G21903, AT4G21920, AT4G21926, AT4G21930, AT4G22090, AT4G22165, AT4G22170, AT4G22235, AT4G22265, AT4G22290, AT4G22350, AT4G22360, AT4G22380,
AT4G22410, AT4G22490, AT4G22530, AT4G22580, AT4G22760, AT4G22800, AT4G23030, AT4G23205, AT4G23370, AT4G23420, AT4G23520, AT4G23540, AT4G23730, AT4G23740, AT4G23760, AT4G23820, AT4G23840, AT4G23900, AT4G23930, AT4G23950, AT4G24090, AT4G24130, AT4G24160, AT4G24170, AT4G24204,
AT4G24231, AT4G24320, AT4G24550, AT4G24590, AT4G24790, AT4G24805, AT4G24820, AT4G24830, AT4G25020, AT4G25030, AT4G25210, AT4G25225, AT4G25386, AT4G25390, AT4G25410, AT4G25550, AT4G25580, AT4G25660, AT4G25707, AT4G25719, AT4G25920, AT4G25930, AT4G26005, AT4G26040, AT4G26055,
AT4G26095, AT4G26340, AT4G26350, AT4G26410, AT4G26480, AT4G26540, AT4G26550, AT4G26675, AT4G26680, AT4G26810, AT4G26860, AT4G26880, AT4G26940, AT4G26980, AT4G26990, AT4G27020, AT4G27240, AT4G27480, AT4G27510, AT4G27530, AT4G27560, AT4G27585, AT4G27620, AT4G27720, AT4G27790,
AT4G27840, AT4G27852, AT4G27880, AT4G28005, AT4G28010, AT4G28140, AT4G28200, AT4G28400, AT4G28405, AT4G28410, AT4G28430, AT4G28460, AT4G28550, AT4G28670, AT4G28703, AT4G28780, AT4G28811, AT4G28920, AT4G28930, AT4G28990, AT4G29000, AT4G29020, AT4G29070, AT4G29090, AT4G29250,
AT4G29310, AT4G29360, AT4G29390, AT4G29400, AT4G29410, AT4G29415, AT4G29440, AT4G29480, AT4G29490, AT4G29520, AT4G29530, AT4G29570, AT4G29580, AT4G29620, AT4G29630, AT4G29640, AT4G29690, AT4G29735, AT4G29780, AT4G29790, AT4G29980, AT4G29990, AT4G30010, AT4G30040, AT4G30097,
AT4G30100, AT4G30150, AT4G30240, AT4G30540, AT4G30570, AT4G30650, AT4G30760, AT4G30780, AT4G30825, AT4G30830, AT4G30940, AT4G30970, AT4G30975, AT4G31030, AT4G31070, AT4G31080, AT4G31270, AT4G31290, AT4G31340, AT4G31420, AT4G31430, AT4G31441, AT4G31460, AT4G31470, AT4G31480,
AT4G31570, AT4G31620, AT4G31760, AT4G31830, AT4G31875, AT4G31930, AT4G31980, AT4G32000, AT4G32120, AT4G32190, AT4G32272, AT4G32342, AT4G32350, AT4G32530, AT4G32640, AT4G32920, AT4G32924, AT4G32930, AT4G33060, AT4G33070, AT4G33130, AT4G33140, AT4G33355, AT4G33370, AT4G33380,
AT4G33500, AT4G33560, AT4G33640, AT4G33666, AT4G33865, AT4G33905, AT4G33930, AT4G33940, AT4G33945, AT4G33960, AT4G33980, AT4G34090, AT4G34180, AT4G34220, AT4G34265, AT4G34272, AT4G34300, AT4G34412, AT4G34415, AT4G34480, AT4G34540, AT4G34760, AT4G34930, AT4G34960, AT4G34975,
AT4G35025, AT4G35030, AT4G35320, AT4G35335, AT4G35655, AT4G35725, AT4G35730, AT4G35750, AT4G35810, AT4G35820, AT4G35910, AT4G36010, AT4G36032, AT4G36050, AT4G36052, AT4G36080, AT4G36090, AT4G36105, AT4G36190, AT4G36210, AT4G36245, AT4G36268, AT4G36440, AT4G36500, AT4G36510,
AT4G36580, AT4G36660, AT4G36680, AT4G36808, AT4G36840, AT4G36945, AT4G37130, AT4G37170, AT4G37175, AT4G37280, AT4G37295, AT4G37380, AT4G37445, AT4G37550, AT4G37660, AT4G37820, AT4G37895, AT4G37900, AT4G38030, AT4G38040, AT4G38090, AT4G38092, AT4G38120, AT4G38140, AT4G38150,
AT4G38215, AT4G38225, AT4G38260, AT4G38401, AT4G38405, AT4G38410, AT4G38552, AT4G38560, AT4G38640, AT4G38650, AT4G38760, AT4G38780, AT4G38790, AT4G38810, AT4G38820, AT4G38940, AT4G39040, AT4G39170, AT4G39240, AT4G39345, AT4G39360, AT4G39404, AT4G39520, AT4G39550, AT4G39560,
AT4G39570, AT4G39580, AT4G39610, AT4G39615, AT4G39675, AT4G39690, AT4G39700, AT4G39795, AT4G39810, AT4G39820, AT4G39838, AT4G39930, AT4G39952, AT4G39985, AT4G39986, AT4G40000, AT5G01010, AT5G01015, AT5G01170, AT5G01175, AT5G01300, AT5G01380, AT5G01595, AT5G01610, AT5G01650,
AT5G01670, AT5G01710, AT5G01712, AT5G01740, AT5G01780, AT5G01790, AT5G01881, AT5G01910, AT5G01970, AT5G01980, AT5G02021, AT5G02060, AT5G02090, AT5G02230, AT5G02240, AT5G02450, AT5G02460, AT5G02540, AT5G02550, AT5G02570, AT5G02610, AT5G02615, AT5G02650, AT5G02815, AT5G02850,
AT5G02870, AT5G02920, AT5G02960, AT5G03000, AT5G03030, AT5G03090, AT5G03100, AT5G03180, AT5G03204, AT5G03220, AT5G03250, AT5G03285, AT5G03430, AT5G03640, AT5G03660, AT5G03810, AT5G03830, AT5G03900, AT5G03944, AT5G03980, AT5G03990, AT5G04000, AT5G04060, AT5G04090, AT5G04160,
AT5G04170, AT5G04267, AT5G04420, AT5G04600, AT5G04670, AT5G04710, AT5G05050, AT5G05180, AT5G05190, AT5G05240, AT5G05300, AT5G05310, AT5G05330, AT5G05370, AT5G05400, AT5G05430, AT5G05435, AT5G05480, AT5G05550, AT5G05570, AT5G05750, AT5G05790, AT5G05840, AT5G05910, AT5G05965,
AT5G05990, AT5G06110, AT5G06120, AT5G06165, AT5G06210, AT5G06280, AT5G06330, AT5G06440, AT5G06570, AT5G06700, AT5G06750, AT5G06755, AT5G06790, AT5G06810, AT5G06865, AT5G06930, AT5G06970, AT5G06980, AT5G07030, AT5G07040, AT5G07135, AT5G07140, AT5G07310, AT5G07322, AT5G07340,
AT5G07400, AT5G07420, AT5G07570, AT5G07640, AT5G07760, AT5G07770, AT5G07950, AT5G07960, AT5G07970, AT5G08050, AT5G08090, AT5G08139, AT5G08200, AT5G08230, AT5G08270, AT5G08300, AT5G08315, AT5G08320, AT5G08360, AT5G08390, AT5G08400, AT5G08415, AT5G08420, AT5G08440, AT5G08535,
AT5G08540, AT5G08650, AT5G08660, AT5G08720, AT5G08770, AT5G08780, AT5G09280, AT5G09290, AT5G09310, AT5G09380, AT5G09390, AT5G09540, AT5G09560, AT5G09850, AT5G09960, AT5G09975, AT5G09976, AT5G09995, AT5G10070, AT5G10080, AT5G10110, AT5G10120, AT5G10130, AT5G10340, AT5G10350,
AT5G10630, AT5G10700, AT5G10710, AT5G10730, AT5G10820, AT5G10900, AT5G10910, AT5G10920, AT5G10946, AT5G10980, AT5G10990, AT5G11225, AT5G11230, AT5G11310, AT5G11325, AT5G11416, AT5G11425, AT5G11550, AT5G11560, AT5G11570, AT5G11580, AT5G11650, AT5G11720, AT5G11770, AT5G11780,
AT5G11810, AT5G11830, AT5G11840, AT5G11850, AT5G11900, AT5G11960, AT5G11970, AT5G11980, AT5G12000, AT5G12060, AT5G12100, AT5G12270, AT5G12340, AT5G12470, AT5G12920, AT5G12930, AT5G13030, AT5G13200, AT5G13210, AT5G13260, AT5G13310, AT5G13340, AT5G13350, AT5G13500, AT5G13520,
AT5G13560, AT5G13810, AT5G13830, AT5G14011, AT5G14050, AT5G14105, AT5G14210, AT5G14230, AT5G14240, AT5G14280, AT5G14360, AT5G14370, AT5G14440, AT5G14450, AT5G14540, AT5G14580, AT5G14590, AT5G14600, AT5G14680, AT5G14790, AT5G14850, AT5G14860, AT5G14890, AT5G14990, AT5G15040,
AT5G15060, AT5G15070, AT5G15140, AT5G15190, AT5G15220, AT5G15260, AT5G15280, AT5G15300, AT5G15340, AT5G15400, AT5G15510, AT5G15520, AT5G15581, AT5G15620, AT5G15690, AT5G15740, AT5G15750, AT5G15820, AT5G15853, AT5G15870, AT5G15880, AT5G15910, AT5G16010, AT5G16100, AT5G16160,
AT5G16200, AT5G16210, AT5G16220, AT5G16280, AT5G16360, AT5G16410, AT5G16420, AT5G16550, AT5G16590, AT5G16810, AT5G17040, AT5G17070, AT5G17150, AT5G17210, AT5G17350, AT5G17360, AT5G17380, AT5G17390, AT5G17460, AT5G17500, AT5G17540, AT5G17570, AT5G17720, AT5G17750, AT5G17780,
AT5G17795, AT5G17830, AT5G17847, AT5G17850, AT5G17910, AT5G18140, AT5G18180, AT5G18190, AT5G18200, AT5G18210, AT5G18220, AT5G18260, AT5G18310, AT5G18360, AT5G18390, AT5G18400, AT5G18404, AT5G18407, AT5G18430, AT5G18500, AT5G18525, AT5G18540, AT5G18590, AT5G18630, AT5G18700,
AT5G18710, AT5G18730, AT5G18850, AT5G18970, AT5G19025, AT5G19030, AT5G19050, AT5G19060, AT5G19070, AT5G19100, AT5G19110, AT5G19290, AT5G19370, AT5G19420, AT5G19440, AT5G19473, AT5G19480, AT5G19680, AT5G19700, AT5G19740, AT5G19840, AT5G19900, AT5G19950, AT5G19960, AT5G20050,
AT5G20110, AT5G20160, AT5G20225, AT5G20550, AT5G20580, AT5G20660, AT5G20670, AT5G20700, AT5G20740, AT5G20790, AT5G20890, AT5G20950, AT5G21020, AT5G21080, AT5G21090, AT5G21100, AT5G21125, AT5G21222, AT5G21940, AT5G22070, AT5G22090, AT5G22100, AT5G22140, AT5G22150, AT5G22180,
AT5G22320, AT5G22490, AT5G22620, AT5G22730, AT5G22760, AT5G22820, AT5G22840, AT5G22850, AT5G22875, AT5G23110, AT5G23212, AT5G23350, AT5G23360, AT5G23430, AT5G23470, AT5G23520, AT5G23535, AT5G23610, AT5G23850, AT5G23900, AT5G23903, AT5G23920, AT5G23950, AT5G24000, AT5G24010,
AT5G24165, AT5G24200, AT5G24340, AT5G24350, AT5G24500, AT5G24570, AT5G24580, AT5G24640, AT5G24650, AT5G24760, AT5G24840, AT5G24970, AT5G24980, AT5G24990, AT5G25070, AT5G25080, AT5G25210, AT5G25360, AT5G25570, AT5G25585, AT5G25640, AT5G25752, AT5G25754, AT5G25800, AT5G25850,
AT5G25960, AT5G26090, AT5G26110, AT5G26260, AT5G26330, AT5G26673, AT5G26680, AT5G26740, AT5G26840, AT5G26850, AT5G26890, AT5G26912, AT5G26960, AT5G27120, AT5G27370, AT5G27440, AT5G27460, AT5G27470, AT5G27510, AT5G27870, AT5G27967, AT5G27980, AT5G27990, AT5G28040, AT5G28060,
AT5G28070, AT5G28295, AT5G28442, AT5G28465, AT5G28500, AT5G28550, AT5G28560, AT5G28642, AT5G28660, AT5G28720, AT5G28830, AT5G28931, AT5G29050, AT5G32470, AT5G32590, AT5G33280, AT5G33355, AT5G33393, AT5G34780, AT5G34829, AT5G34869, AT5G34870, AT5G34871, AT5G35100, AT5G35160,
AT5G35180, AT5G35200, AT5G35290, AT5G35300, AT5G35375, AT5G35460, AT5G35510, AT5G35732, AT5G35760, AT5G35830, AT5G35870, AT5G35890, AT5G35930, AT5G35960, AT5G36160, AT5G36210, AT5G36900, AT5G37050, AT5G37070, AT5G37130, AT5G37170, AT5G37470, AT5G37480, AT5G37485, AT5G37490,
AT5G37540, AT5G37550, AT5G37750, AT5G37840, AT5G37990, AT5G38155, AT5G38180, AT5G38210, AT5G38212, AT5G38240, AT5G38250, AT5G38314, AT5G38340, AT5G38400, AT5G38565, AT5G38670, AT5G38710, AT5G38720, AT5G38730, AT5G38820, AT5G39020, AT5G39090, AT5G39220, AT5G39350, AT5G39365,
AT5G39370, AT5G39390, AT5G39410, AT5G39470, AT5G39493, AT5G39535, AT5G39580, AT5G39581, AT5G39600, AT5G39640, AT5G39730, AT5G39785, AT5G39940, AT5G39960, AT5G40070, AT5G40250, AT5G40310, AT5G40316, AT5G40490, AT5G40540, AT5G40600, AT5G40620, AT5G40670, AT5G40690, AT5G40720
